# methyl-CpG binding

Organism: Escherichia coli K-12
Source: Gene Ontology annotations
Aspect: molecular function
Evidence codes: IDA direct assay

Binding to a methylated cytosine/guanine dinucleotide.

Genes annotated directly (1):
- mcrA (Type IV methyl-directed restriction enzyme EcoKMcrA): enables, IDA PMID:20015968

Identifier: GO:0008327
Parent terms: is a nucleotide binding; is a sequence-specific DNA binding
